# Preb

Organism: Mus musculus
Source: miEAA, miRTarBase mature

microRNAs (4):
mmu-miR-207, mmu-miR-1192, mmu-miR-24-3p, mmu-miR-495-3p
